Organism: Homo sapiens
Source: PanglaoDB
Organ: Bone
Germ layer: Mesoderm

Canonical markers (88):
PRNP, CD59, THSD1, NOTCH2, ANGPT1, FLT3, ESAM, CXCR4, TAL1, CDCP1, PTPRE, LYL1, MYCT1, TEK, PROM1, VWF, ITGA4, ANPEP, TLR2, DNMT3B, PBX2, GJB1, EGR3, HOXB5, MYADM,
CD33, IL3RA, NKX2-3, HHEX, TGFB2, ITGA2B, KITLG, MEIS1, ALDH1A1, ITGA6, GFI1, ROBO4, MPL, BMI1, ARID3A, NFE2, PTPRC, GATA3, GPR171, HLX, HMGB3, EGR1, KIT, CD34, NCOR2,
TXNIP, MAFF, PITX2, MECOM, NKX3-1, TET2, TAF7, ADGRG1, ACE, SLAMF1, SPN, NEO1, ABCB1, CTNNAL1, MGST1, RUNX1, GATA2, CD48, GFI1B, APC, BAALC, NOTCH1, RGS18, GNL3, HLF,
FGD5, ERG, THY1, G0S2, MYCN, CDH2, TRPC6, PLXDC2, PROCR, ELF1, CD44, PTPRS, ABCG2

Cell type: Hematopoietic stem cells
